Disease: alpha thalassemia-X-linked intellectual disability syndrome
Species: Mus musculus
Database: Rat Genome Database disease ontology annotations
Description: A syndrome characterized by a variable phenotype including distinctive craniofacial features, genital anomalies, hypotonia, and mild-to-profound developmental delay or intellectual disability, and alpha thalassemia that has material basis in mutation in the ATRX gene on Xq21.
Identifier: DOID:0110030
Synonyms: alpha-thalassemia/intellectual disability syndrome; alpha-thalassemia-mental retardation syndrome, nondeletion type; alpha-thalassemia mental retardation syndrome, non deletion type, X-linked; alpha-thalassemia-mental retardation syndrome, nondeletion type, X-linked; alpha-thalassemia-mental retardation, X-linked; Alpha-thalassemia X-linked mental retardation syndrome
Parent terms: is a X-linked dominant disease; is a alpha thalassemia; is a syndrome; is a X-Linked Intellectual Developmental Disorders
Evidence codes: IAGP association of genotype and phenotype; ISO sequence orthology

Genes annotated directly (1):
- Atrx (ATRX, chromatin remodeler): IAGP from MouseDO; ISO from CTD; ISO from OMIM; 4 more
